Organism: Homo sapiens
Source: Harmonizome dataset GeneSigDB Published Gene Signatures
Set type: PubMedID
Association: gene-PubMedID associations by PubMedID of publication reporting gene signature
Measurement: association by data aggregation

Genes (21):
FABP4, ADAM8, LILRB4, CTSC, C3AR1, CD68, LYL1, APOE, CSF1R, LAPTM5, MMP12, C1QC, MPEG1, LCP2, MRC1, LMO2, CPE, CTSS, MSR1, TYROBP, CD53

Gene list: 15834136-Table2
Study: PMID:15834136
Link: http://genesigdb.org/genesigdb/signaturedetail.jsp?signatureId=15834136-Table2
